neuropeptide activity
Caenorhabditis elegans, Gene Ontology annotations

The receptor ligand activity of any polypeptide expressed in, and secreted from a neuron.

Identifier: GO:0160041
Parent terms: is a receptor ligand activity
Child terms with annotated genes: neuropeptide hormone activity (4)
Aspect: molecular function
Evidence codes: IDA direct assay

Genes annotated directly (2):
- flp-12 (FMRF-Like Peptide): enables, IDA (has input frpr-8) PMID:39424230
- ins-39 (INSulin related): enables, IDA PMID:38769103

Further genes annotated to more specific terms (4):
nlp-14, nlp-15, ntc-1, ZC168.2
